GO term: spindle pole body
Species: Nakaseomyces glabratus CBS 138
Database: Gene Ontology annotations
Description: The microtubule organizing center in fungi; functionally homologous to the animal cell centrosome.
Identifier: GO:0005816
Synonyms: SPB
Parent terms: is a microtubule organizing center
Child terms with annotated genes: inner plaque of spindle pole body (3); central plaque of spindle pole body (1); outer plaque of spindle pole body (1); half bridge of spindle pole body (4); meiotic spindle pole body (7); mitotic spindle pole body (23)
Aspect: cellular component
Evidence codes: IEA electronic annotation

Genes annotated directly (1):
- CAGL0H03553g: located in, IEA

Further genes annotated to more specific terms (28):
- CAGL0H09438g
- CAGL0J01089g
- CAGL0H07535g
- TEM1 (Ras family GTPase TEM1)
- CAGL0L04136g
- CAGL0H00891g
- CAGL0G07359g
- CAGL0F06391g
- CAGL0K05731g
- CAGL0J11638g
- CAGL0F02123g
- CAGL0F01397g
- CAGL0I08899g
- CAGL0J08228g
- CAGL0J08888g
- CAGL0J06798g
- CAGL0M07898g
- CAGL0K06325g
- CKA2 (casein kinase 2 catalytic subunit CKA2)
- CAGL0G02805g
- CAGL0G03047g
- CAGL0L09020g
- CAGL0D04620g
- CAGL0I04422g
- CAGL0I02464g
- CAGL0H01639g
- CAGL0K08954g
- CAGL0F03091g
